Gene list: protein deacetylation (GO:0006476)
Species: Caenorhabditis elegans
Database: WormEnrichr library GO Biological Process AutoRIF Predicted zscore
Set type: genes predicted for the term from their co-expression with genes already linked to it

Genes (200):
afd-1, ags-3, ain-2, alg-1, alg-2, arf-1, arrd-4, asd-1, atf-6, atg-2, bath-38, bath-9, baz-2, bed-2, bet-2, C05D9.7, C05E11.3, C06A6.2, C06B8.7, C09E7.4, C16H3.3, C17H11.6, C34F6.9, C35E7.5, C52B9.8,
C56E6.2, cam-1, cbp-1, cdc-14, cdc-25.2, cdh-4, ced-11, ceh-20, ceh-27, ceh-58, ceh-86, cey-1, cfz-2, chd-3, chd-7, chdp-1, cht-1, cnt-2, coh-1, crb-1, cst-1, cwn-2, daf-19, dct-1, ddr-2,
dgn-1, din-1, dip-2, dlg-1, dpy-21, dpy-22, dpy-27, dsh-1, ebax-1, EEED8.15, efn-4, epc-1, epg-7, epn-1, eya-1, F09C8.2, F13C5.2, F14B4.1, F20C5.6, F33E2.5, F33G12.6, F46H5.4, F47G4.4, F48F7.6, F52D10.2,
F52G3.1, F53B3.5, F54D5.5, F57A8.1, F57G12.1, F58H1.5, F59C12.3, faxc-1, fbxc-40, fbxc-51, flcn-1, fox-1, gei-4, gldi-4, goa-1, grdn-1, hbl-1, hil-3, his-72, hlh-2, hmg-1.2, hmg-11, hmr-1, hpk-1, hrpa-1,
htz-1, igcm-3, ina-1, inso-1, inx-2, inx-3, jmjd-3.1, K01A2.3, K04B12.2, K09F5.6, kal-1, kin-32, ldb-1, let-19, let-418, let-526, lgl-1, lin-17, lin-66, lit-1, lrch-1, lron-11, lsy-2, M03D4.4, mab-20,
madd-2, magi-1, mbk-1, mbk-2, mec-8, mig-10, mig-13, mig-15, mig-2, mig-38, miz-1, mnp-1, myrf-2, ncam-1, ncx-3, nhr-25, nhr-46, nlr-1, nra-3, nsy-1, pat-9, pbrm-1, pha-4, pix-1, pkn-1,
plx-2, pqn-21, pqn-53, ptp-3, pxd-1, R02D5.1, rabr-1, sax-3, scd-1, sdn-1, set-16, set-19, skr-21, somi-1, sop-2, sor-1, spat-3, spc-1, sto-1, sup-26, sup-37, swan-2, swsn-1, swsn-4, swsn-7,
syd-2, syd-9, syg-2, T09B4.5, T24B8.3, T26C12.3, tam-1, tbx-2, ten-1, toca-1, tsp-17, ttyh-1, ubc-3, unc-62, unc-70, unc-84, vab-3, W03G11.4, W04A8.4, Y49A10A.2, Y71A12B.18, zag-1, ZK1053.4, ZK484.3, ztf-6
